Organism: Mus musculus
Source: miEAA, GO Annotations indirect mature

microRNAs (51):
mmu-miR-29a-3p, mmu-miR-466p-5p, mmu-miR-466d-5p, mmu-miR-223-3p, mmu-miR-324-3p, mmu-miR-448-3p, mmu-miR-511-3p, mmu-miR-329-3p, mmu-miR-1a-3p, mmu-miR-669j, mmu-miR-466i-3p, mmu-miR-3065-5p, mmu-miR-362-3p, mmu-miR-466i-5p, mmu-miR-297a-5p, mmu-miR-466l-5p, mmu-miR-296-3p, mmu-miR-466e-5p, mmu-miR-466j, mmu-miR-34b-5p, mmu-miR-758-3p, mmu-miR-133a-3p, mmu-miR-466m-5p, mmu-miR-425-5p, mmu-miR-24-3p,
mmu-miR-18a-5p, mmu-miR-346-3p, mmu-miR-1198-5p, mmu-miR-125b-5p, mmu-miR-3090-5p, mmu-miR-29b-3p, mmu-miR-298-5p, mmu-miR-30e-5p, mmu-miR-362-5p, mmu-miR-7b-5p, mmu-miR-200a-3p, mmu-miR-466h-5p, mmu-miR-669i, mmu-miR-466k, mmu-miR-466a-5p, mmu-let-7b-5p, mmu-miR-615-5p, mmu-miR-494-3p, mmu-miR-122-5p, mmu-miR-15a-5p, mmu-miR-141-3p, mmu-miR-669m-5p, mmu-miR-9-5p, mmu-miR-1187, mmu-miR-96-3p,
mmu-miR-466n-5p

microRNA set: exocrine pancreas development (GO:0031017)
